Organism: Homo sapiens
Source: miEAA, NPInter mature

microRNAs (4):
hsa-miR-450a-1-3p hsa-miR-532-3p hsa-miR-665 hsa-miR-758-3p

microRNA set: SRBD1
